pristanate-CoA ligase activity (GO:0070251)
Homo sapiens, miEAA, GO Annotations indirect mature

microRNAs (11):
- hsa-let-7b-5p
- hsa-miR-155-5p
- hsa-miR-204-5p
- hsa-miR-211-5p
- hsa-miR-3184-3p
- hsa-miR-4287
- hsa-miR-4469
- hsa-miR-4685-3p
- hsa-miR-6832-3p
- hsa-miR-6867-3p
- hsa-miR-7113-3p
